Organism: Homo sapiens
Source: ChEA3 tissue library, liver
Content: genes co-expressed with the factor in samples of this tissue

Co-expressed genes (300):
FBRSL1, IRF2BP1, DOT1L, ZNF865, BTBD2, CIC, ZNF787, SCAF1, BICRA, ZDHHC8, REXO1, MAP2K7, WIZ, FOXP4, RFX1, KLF16, MAP3K11, FBXO46, SAMD4B, CAPN15, PTPN23, CACTIN, CRTC1, MAP3K10, ZNF628,
KHSRP, ZNF512B, BAG6, ZNF579, CLASRP, U2AF2, RING1, OGFR, USF2, EPN1, DHX34, SRF, CHERP, LSM14B, SETD1A, POLRMT, XAB2, SF3A2, CCDC9, PAK4, BRD4, PPP1R37, TNRC18, PPP1R12C, MBD3,
FBRS, AKT2, ZNF784, SF1, ZNF358, PATZ1, DCAF15, RARA, ZNF777, PPIL2, NR2F6, SLC2A4RG, SNAPC4, SLC12A9, MEX3D, UBALD1, MARK4, LTBP3, DVL1, SART1, CENPB, TAF4, ZNF316, CSNK1G2, ZNF444,
CARD10, INO80B, RP11-958N24.1, RP11-1212A22.1, HDAC5, SLC38A10, FGFRL1, ATF6B, ZNF282, ZNF598, CTBP1, HNRNPUL1, MTSS2, PHRF1, CTB-50L17.10, DENND4B, AGAP3, STRN4, GSK3A, RAB11B, GAK, CCDC97, FAM222A, LMF2, SYMPK,
FAAP100, ANAPC2, ZNF768, DHX16, SPATA25, CAMSAP3, MTA1, AP5Z1, TAOK2, ARHGDIA, SBNO2, PHLDB3, ZNF503, SIX5, TYK2, LRP3, CARM1, EFNA2, GGA1, PIAS4, FGFR4, ZBTB12, GMEB2, INTS1, MIDN,
ZNF335, PKN1, TSC2, BRF1, ELL, CDC42EP1, PCED1A, ABHD16B, ANO8, SBF1, MIB2, CASKIN2, TMEM259, CRTC2, ZNF513, RPS16, CPLX1, TBC1D10B, ATXN2L, INPP5E, GPS1, PIK3R2, GTPBP6, CPSF1, SCRIB,
PPP6R1, UCKL1, ZC3H3, RNF44, ATP13A1, AMDHD2, ZNF219, UNK, TNPO2, SH3GL1, ZFPM1, SLC26A11, SIN3B, SETD1B, MGRN1, RPL28, ZC3H4, HDAC10, CHST13, TMUB1, PAWRP1, ZC3H7B, MYPOP, PTBP1, COL18A1,
SH2B1, NACC1, CC2D1A, RBM42, UPF1, E4F1, RTEL1, CSNK1D, MAU2, FIZ1, NCKAP5L, PCNX3, FZR1, CXXC1, CABIN1, RNF208, SRRT, TELO2, RNF31, PLXNB1, LZTR1, EGLN2, MEN1, SAFB2, SORBS3,
RP11-514P8.6, ABHD17A, MEF2B, BORCS8-MEF2B, ARAP1, HCFC1, MYO9B, LEMD2, RFNG, MBD6, POM121, CHTF18, NDOR1, PRR14, FGFR3, MAP2K2, HSF1, DNAH1, NFKBIL1, MLLT1, BCAM, TNK2, DUS3L, CEP131, DDX54,
AXIN1, TRMT61A, RAVER1, MAP1S, DVL3, GIGYF1, TCF7L1, PAF1, TESK1, PCBP4, PKD1P1, TLNRD1, SAMD1, PRPF19, CTDP1, CNOT3, NISCH, DGKZ, RAI1, MED25, TLE5, TIGD5, RAB35, YJEFN3, FBXW4,
SEPTIN9, MED26, SH3BP5L, TICAM1, SLC26A1, PBX2, ATG2A, DHX38, ABCD1, PIP5K1C, TTYH3, ZMIZ2, SUPT5H, GAA, FRS3, MEF2D, SSBP4, AHCY, SOX12, ZYX, TEPSIN, VARS1, MED16, SGTA, KMT5C,
APC2, PRRC2A, UBXN6, ZNF592, DNAAF5, VPS51, CDK11B, UBALD2, SACK1H, DAZAP1, TRIM28, TMEM201, PTMS, USP19, FAM20C, CERS1, USP36, TUBGCP6, LZTS2, CCDC71, PPP6R2, ZBTB17, SMARCA4, APH1A, EIF3G

Transcription factor: ERF (ETS2 repressor factor)
